PMC3058926__F4
Homo sapiens, Harmonizome dataset PFOCR Pathway Figure Associations 2024

Proof of Concept: A review on how network and systems biology approaches aid in the discovery of potent anticancer drug combinations (Pathway Figure Optical Character Recognition, )

Study: PMC3058926
Link: https://pfocr.wikipathways.org/figures/PMC3058926__F4.html
Set type: pathway
Association: protein-pathway associations extracted from figures in published literature
Measurement: association by literature curation

Genes (10):
- CARF (calcium responsive transcription factor)
- CDH1 (cadherin 1)
- CDKN2AIP (CDKN2A interacting protein)
- CREBBP (CREB binding lysine acetyltransferase)
- EGR1 (early growth response 1)
- FLNC (filamin C)
- LAT (linker for activation of T cells)
- RELA (RELA proto-oncogene, NF-kB subunit)
- RELB (RELB proto-oncogene, NF-kB subunit)
- TP53 (tumor protein p53)
